Organism: Homo sapiens
Source: DSigDB
Evidence: text mining of abstracts

Genes named with it (3):
- MTG1 (mitochondrial ribosome associated GTPase 1): PMID 20662737, 22157745, 24214994, 20958290, 22723375, 21386094
- RASGRF1 (Ras protein specific guanine nucleotide releasing factor 1): PMID 23422181, 22038800, 22038800, 22075848, 21517092, 22142166
- RAC1 (Rac family small GTPase 1): PMID 24554735, 22157745, 22075848, 23562278, 23921306

Compound: Guanosine 5'-diphosphate
